M16.40 Monocytes
Homo sapiens, BloodGen3 blood transcription modules

Module aggregate: A7
Method: co-expression across 16 blood transcriptome conditions

Genes (51):
ACTN1, AKR1D1, ALOX5AP, ARHGEF3, ATP5F1B, CAPNS1, CCL5, CD14, CD37, CD68, CMTM2, COA8, DCAF12, EEF1D, EIF3K, FGL2, FOXO3, GAPDH, GIMAP7, GRINA, GUCD1, HCG4, IGLL1, ISCU, LDHB,
LOC388588, LOC389599, LOC400721, LOC442454, LOC647856, LOC648210, LOC648249, LOC652616, LST1, NCF1, NDUFA3, NINJ1, OPTN, PIP4K2A, PLEK, POFUT1, PRDM1, RBX1, RPL10A, SLA, SORL1, SRSF6, STRADB, TMEM154, TNIP1,
UCP2
